# ATP-dependent DNA damage sensor activity

Organism: Homo sapiens
Source: Gene Ontology annotations
Aspect: molecular function
Evidence codes: IBA biological aspect of ancestor; IDA direct assay; IEA electronic annotation; IMP mutant phenotype

A molecule that recognises toxic DNA structures, and initiates a signaling response, driven by ATP hydrolysis.

Genes annotated directly (4):
- ERCC6 (ERCC excision repair 6, chromatin remodeling factor): enables, IDA PMID:32355176
- MSH2 (mutS homolog 2): contributes to, IDA PMID:33510387; IBA | enables, IEA
- MSH6 (mutS homolog 6): contributes to, IDA PMID:33510387; IBA | enables, IEA
- RAD51D (RAD51 paralog D): enables, IMP PMID:16717288; IEA

Genes annotated directly: enables, IEA (17):
MLH3, PMS2, MSH4, PMS2P3, MLH1, MSH5, PMS1, XRCC3, PMS2P1, PMS2P2, PMS2P5, DMC1, RAD51C, RAD51, MSH3, RAD51B, XRCC2

Identifier: GO:0140664
Synonyms: ATP-dependent DNA damage sensing activity
Parent terms: is a ATP-dependent activity, acting on DNA; is a DNA damage sensor activity
